# Bodily Secretions

Organism: Mus musculus
Source: miEAA, miRWalk Organs mature

microRNAs (9):
- mmu-miR-124-3p
- mmu-miR-133a-3p
- mmu-miR-206-3p
- mmu-miR-21a-5p
- mmu-miR-29a-3p
- mmu-miR-29b-3p
- mmu-miR-375-3p
- mmu-miR-9-5p
- mmu-miR-93-5p
